Organism: Homo sapiens
Source: Enrichr library Enrichr Users Contributed Lists 2020
Set type: gene lists contributed by users
Resource: https://maayanlab.cloud/Enrichr

Up-regulated or higher (46):
- ARL5B (ARF like GTPase 5B)
- ARRDC3 (arrestin domain containing 3)
- ATF3 (activating transcription factor 3)
- BHLHE40 (basic helix-loop-helix family member e40)
- BTG1 (BTG anti-proliferation factor 1)
- CCL2 (C-C motif chemokine ligand 2)
- CEBPB (CCAAT enhancer binding protein beta)
- CHMP1B (charged multivesicular body protein 1B)
- CPEB4 (cytoplasmic polyadenylation element binding protein 4)
- CXCL1 (C-X-C motif chemokine ligand 1)
- CXCL2 (C-X-C motif chemokine ligand 2)
- CXCL3 (C-X-C motif chemokine ligand 3)
- DUSP1 (dual specificity phosphatase 1)
- DUSP8 (dual specificity phosphatase 8)
- EFNA1 (ephrin A1)
- ETS2 (ETS proto-oncogene 2, transcription factor)
- FOS (Fos proto-oncogene, AP-1 transcription factor subunit)
- GDF15 (growth differentiation factor 15)
- GEM (GTP binding protein overexpressed in skeletal muscle)
- GPCPD1 (glycerophosphocholine phosphodiesterase 1)
- IER3 (immediate early response 3)
- IFITM1 (interferon induced transmembrane protein 1)
- IFITM3 (interferon induced transmembrane protein 3)
- IL11 (interleukin 11)
- IL6 (interleukin 6)
- ISG15 (ISG15 ubiquitin like modifier)
- ISG20 (interferon stimulated exonuclease gene 20)
- KLF4 (KLF transcription factor 4)
- MAFF (MAF bZIP transcription factor F)
- MAP3K8 (mitogen-activated protein kinase kinase kinase 8)
- MX1 (MX dynamin like GTPase 1)
- MX2 (MX dynamin like GTPase 2)
- NFIL3 (nuclear factor, interleukin 3 regulated)
- NFKBIZ (NFKB inhibitor zeta)
- NLRC5 (NLR family CARD domain containing 5)
- NPTX1 (neuronal pentraxin 1)
- NR4A1 (nuclear receptor subfamily 4 group A member 1)
- ODC1 (ornithine decarboxylase 1)
- OTUD1 (OTU deubiquitinase 1)
- PDE4B (phosphodiesterase 4B)
- PIM1 (Pim-1 proto-oncogene, serine/threonine kinase)
- PIM3 (Pim-3 proto-oncogene, serine/threonine kinase)
- PRDM1 (PR/SET domain 1)
- REL (REL proto-oncogene, NF-kB subunit)
- TIPARP (TCDD inducible poly(ADP-ribose) polymerase)
- ZNF462 (zinc finger protein 462)

Set: SARS-COV-2-S3-6-UP FORMOTEROL
